Organism: Rattus norvegicus
Source: Gene Ontology annotations
Aspect: biological process
Evidence codes: IDA direct assay; IMP mutant phenotype; ISO sequence orthology

Genes annotated directly (9):
- Ank3 (ankyrin 3): involved in, IMP (occurs in cardiac muscle cell) PMID:18180363
- Drd1 (dopamine receptor D1): involved in, IMP PMID:18662324
- Gimap5 (GTPase, IMAP family member 5): involved in, IMP PMID:12930893
- Glrx (glutaredoxin): involved in, ISO
- Gria1 (glutamate ionotropic receptor AMPA type subunit 1): involved in, IMP PMID:20165912
- Pias3 (protein inhibitor of activated STAT, 3): involved in, IDA PMID:9565597
- Slc34a1 (solute carrier family 34 member 1): involved in, IMP PMID:11880330; IDA PMID:11880379
- Ucn3 (urocortin 3): involved in, IDA PMID:18635602
- Vps54 (VPS54 subunit of GARP complex): involved in, ISO

Further genes annotated to more specific terms (15):
Akt1, Bad, Bid, Ctns, Gsk3b, Hnf1a, Mapt, Mfn1, Mfn2, Myc, Ndufc2, Nnt, Prkn, Sirt1, Vcp

GO term: positive regulation of membrane potential
Any process that activates or increases the frequency, rate or extent of establishment or extent of a membrane potential, the electric potential existing across any membrane arising from charges in the membrane itself and from the charges present in the media on either side of the membrane.
Identifier: GO:0045838
Synonyms: elevation of membrane potential; up regulation of membrane potential; up-regulation of membrane potential; upregulation of membrane potential
Parent terms: is a regulation of membrane potential
Child terms with annotated genes: positive regulation of mitochondrial membrane potential (15)
